Organism: Homo sapiens
Source: miEAA, NPInter precursor

microRNAs (3):
hsa-mir-150, hsa-mir-206, hsa-mir-320a

microRNA set: NONHSAG008077
